Organism: Homo sapiens
Source: Enrichr library BioPlanet 2019
Set type: genes taking part in a curated pathway
Resource: https://tripod.nih.gov/bioplanet/

Genes (9):
ACTB, CCT2, CCT3, CCT4, CCT5, CCT6A, CCT7, CCT8, TCP1

Set: Folding of actin by CCT/TriC
